Schnitzler syndrome
Danio rerio, Alliance of Genome Resources disease annotations

A hypersensitivity reaction type IV disease that is characterized by chronic urticarial rash and monoclonal IgM gammopathy, has symptom rash, intermittent fever, arthralgia, and lymphadenopathy.

Identifier: DOID:4371
Parent terms: is a hypersensitivity reaction type IV disease; is a monoclonal gammopathy of uncertain significance
Evidence codes: IEA electronic annotation

Associated genes (1):
- il1fma (interleukin-1 family member A): implicated via orthology, IEA based on IL1RN (Hsa)
